Organism: Homo sapiens
Source: GeneSigDB
Tissue: Prostate
Study organism: Human
Platform: SAGE
Source paper: PMID 15529182, Table21

Genes (32):
C1S, CA12, CEBPA, HDAC2, IGF1, JAK1, MATR3, MSMB, NMB, RAD23B, RPL13, RPL13A, RPL17, RPL21, RPL23, RPL27A, RPL30, RPL32, RPL34, RPL36, RPL37, RPL41, RPLP2, RPS18, RPS24,
RPS25, RPS29, RPS8, SPAG7, TCN1, TGFA, TPT1

Signature: Prostate_ChoVega05_44genes
Table 2. Genes highly expressed in both cancer and normal libraries
